FOXA1 27270436 ChIP-Seq VCaP Human Prostate Carcinoma (part 2 of 2)
Homo sapiens, Enrichr library ChEA 2022

Study: PMID:27270436
Set type: target genes near binding peaks of a transcription factor in ChIP experiments
Resource: https://maayanlab.cloud/chea3/

Genes, continued:
HP1BP3, ALG3, TRMT61A, EPS8L2, GOLM1, MARCKS, EPC2, SLC29A3, POLR3C, TNRC6A, JUNB, ATP9A, GAK, SRSF3, PKIB, SMARCA1, ANKRD28, APEX1, SLC35D2, SQSTM1, SUZ12, MRPL46, PRKACB, BTC, HNRNPD,
PPP1R15A, ISL2, IPO11, PDE1B, GPD1L, SGPP1, HIVEP2, UBAC2, GSN, GLI2, MPI, ENOX2, HEBP1, HYDIN, PIAS2, TMEM45B, LIN7A, CEBPB, KCNK15, KANSL1, DNAJC5, GBF1, TXNDC16, FIZ1, EXOC6,
CDC50A, ZCCHC7, RPL27, ZNF765, FBL, AKIRIN2, UBXN7, ARHGEF38, TLE3, TUSC1, COPRS, CABIN1, SEMA3E, DERL1, ATG2A, HNF4G, ARID5B, CLDN25, KLHL18, NAA80, WWP1, IDH1, TTLL9, TBC1D2B, FOSL2,
GBP3, PSMA2, SH3TC1, CELF6, VPS54, TAX1BP1, RAB1B, ARL15, PRMT2, ERCC6, MANSC1, GALNT3, H2BC9, KIAA0319, SGMS2, GPRIN2, GCSAM, MIMS2, DNAH5, IP6K1, MAP7D2, GIMAP5, STEAP1, SLC17A5, BUD23,
RFK, LRRFIP1, TMEM123, PLA1A, ARAP2, KCNH2, LSM14A, H1-8, MYH9, GNG10, NEU3, RPL7, GLUD1, SMAD7, HSPA9, ZBTB10, TSPAN8, VAT1L, PYGB, UBC, ACOT8, TEAD1, ABHD2, ZC3H7A, DOCK7,
CCDC6, TNIP1, DSE, ZNF579, AIG1, NAA20, TXK, STK16, SLC20A1, FBXW11, CMTM8, ERAP2, COPS5, CADM2, NAPEPLD, EMC2, PHLDB2, SEPSECS, WNK2, TM2D3, WDHD1, CEP89, ARPC1B, RPL37A, FGD2,
TCP11L2, NUP93, FYB2, PUM2, ARHGEF37, MAGED2, ZC3H14, WSB2, LRRC52, ABL1, MBNL1, SETDB2, TMEM33, ECT2, MKNK2, CNGB3, ANKH, WDFY3, MYNN, SLC20A2, COQ5, TRAPPC4, NUDT9, ADCY2, TGIF1,
UBB, TMEM259, TSPAN33, TMT1A, IGFBP3, UTY, ALDH6A1, RPRD1B, FAM168A, HNRNPH3, HMGN2, ZHX1, SETD7, RPL22L1, PHKB, ESR2, CDK5RAP1, PARPBP, STK17A, PDE9A, ADH1C, MARCHF3, SLC2A12, PIGT, GPATCH3,
SLC52A3, CNKSR3, OLA1, DTD2, CDKAL1, CNOT11, GALNT12, BRAF, BRD3, KIAA1958, ZC3H12C, ARID2, TGFBR2, IDH2, CNOT8, NIPAL3, IL16, NRM, NCOR2, NIPBL, RNF103, RAMP1, HDAC4, TCHH, CALM3,
KRTAP10-5, PLEKHF2, SH3GL3, RDH10, SH3RF1, SLC25A16, UHRF2, RBM25, ARL6, PIGW, NDUFA5, CDC14A, NAV3, FOXP2, ZNF839, ZBTB45, GLIPR1L2, SGO2, ZMYND8, PEX10, LYPD6, MAFK, VILL, ASCC3, SLC35A1,
TMEM179B, SLC44A4, RIN2, UNC5C, MTNR1A, BCL2L11, AFDN, SIK1, FRMD4B, ELOVL6, ID2, ETFBKMT, ACSL1, STARD5, ATM, TM9SF3, RASSF8, SLC48A1, FRK, CACNB4, PCBD1, VPS4B, PPM1K, AKT2, NPRL2,
KCNN2, PIGN, MCM7, ERP29, SNX14, FOXP1, ZFP36L1, RNF125, SEMA3C, CFAP97, RILP, PPP4R3A, PPIG, FBXL4, KIF15, ZFP37, CAPZA2, ADAMTS3, ZNF652, TAS2R38, COL4A3, DLG2, COBL, FOXJ3, HEY2,
SAP30, TMEM140, ZCCHC24, IKZF2, PLEKHA5, KIF20A, ZNF484, DEPP1, CAPRIN2, IL1RAP, FBXO24, ZNF385A, PCNP, TNFSF10, SIX1, ORAI2, ZFAND4, BRIX1, YTHDF3, AEBP2, WDR13, UBE2E2, CEP68, NAA30, STYK1,
TECPR1, DUSP10, SLC25A28, YWHAZ, CTH, GRIP1, RXFP4, TBC1D5, SH3BP4, PIF1, PM20D2, SIRT4, TMEM131L, PLEKHG7, ADARB1, FUBP3, RNF26, FOLH1, SPAG9, TPD52, NLGN1, PHIP, TNS2, SCGB3A1, RAET1E,
LAMC1, STK38L, VMP1, ITSN2, COX11, RAPGEF3, HNMT, IFT57, EPS8, DNAJC12, HMGB1, CDK9, EPCAM, GCC2, SYNJ2, CDKN2A, JMJD1C, RSBN1L, MAP2, SEPTIN7, IGSF21, GREM2, RC3H2, OSBPL1A, HTRA2,
MAL2, ABHD13, SLC14A2, MOB1A, EIF4E3, SERINC3, DUT, KIAA1217, OR5M1, GALNT10, UBE2E1, TOGARAM1, MARVELD2, COPG1, IKBIP, HELT, RNF130, H3-3B, KPNA6, ALDH1B1, PLPP6, ZFC3H1, ORMDL3, DDHD2, LCE1F,
WDR83OS, DAB2IP, NR1D1, DDIAS, RCOR3, PAK6, ZNF227, VPS53, BLCAP, HNRNPLL, DENND1A, WDR3, DNAJC5B, PAICS, FDCSP, HERC5, USP21, DIXDC1, RAPGEF6, ZNF510, RNF34, KIF5C, TTC33, IMMT, IRAK1BP1,
INTS5, CHRNA5, RSRC1, SLC45A4, MLH1, FRRS1, EIF3B, GLO1, SNX11, KLF15, JAG1, ERBIN, TANC1, SOX6, UBE4B, HAO1, MPV17L2, NCOR1, CEP85L, DNAJC16, MS4A7, LDLRAD1, CREBL2, PPM1B, EPB41L4A,
SERPINB6, MBD6, PRUNE2, DNAH8, MYCBP2, ASB4, DACT2, PHC1, BNC2, CAMKK2, FAM161A, GLOD4, ACE, FOXA2, TBC1D15, CALD1, TBX3, SLFN5, ASPH, PLA2G6, SNRNP35, CTDSP2, SLC17A4, DICER1, B4GALT4,
NAA25, INTS13, RAD51AP1, RIOK3, SHC2, CD300LF, STEAP2, PPID, AGAP5, ZNF395, GRHL1, HAUS1, MIER3, CSRNP3, GLRX2, DNAJB12, ARHGEF1, PIK3AP1, HSPA4, NRG4, H2AC8, GPSM2, SDC4, ERO1A, ETNK1,
BBX, PLXNA2, DNASE2B, TBXAS1, NARS2, LANCL2, RAPGEF5, SPACA5, TBC1D31, CCNI, CDKL3, LIFR, PKIA, FAM53B, KDM6A, GMFB, LRRC47, PCDH1, AGTR1, TRIM8, ZNF700, ICE2, SLC36A3, YES1, ASPA,
CBX5, RNF216, KIF18B, NXPH4, TTC39C, TMEM182, TNPO1, SLC25A30, PIGC, TJP1, NARS1, G6PC3, HOOK1, STIL, POLQ, LHX2, NAV2, OMA1, PDPN, CPNE3, CDC6, TAF15, RETREG1, ETAA1, RASEF,
BACE2, FDX1, IQSEC3, UNC80, ZSCAN26, MARCHF8, TIMM9, RNF138, LRRC36, AMBP, LYSMD4, ROS1, BAIAP2, MKRN1, LARP1B, HEXD, CCDC14, PRKAA1, PHF3, BCL2L14, P2RY1, CCDC66, MICAL1, AGTPBP1, WDR48,
SCRN3, PURG, LIG3, KCNJ3, NBR1, AKAP10, FAT1, NFIB, SLC6A4, CCNDBP1, CLPTM1, IMPA2, PPDPF, STXBP5L, TAS2R13, VGLL4, ACAD8, TTC32, AGR2, PDP1, MAP4K5, SLITRK6, ALCAM, EEF1A1, FCHSD2,
HSPA8, HGD, BLOC1S1, ESCO1, PLEKHS1, G3BP2, CGGBP1, TMTC2, IL10RB, MNX1, CYTH3, EIF4EBP2, HABP2, ESR1, TEX36, HSP90AA1, PACRG, CDCA7L, PPIH, COP1, ARHGAP32, PARS2, CCNA2, HSPA5, EHBP1,
TENM4, SP8, PALM2AKAP2, PSMB1, DNMBP, HECTD4, MMAB, SMAD2, SMPDL3A, POU2F1, CNPPD1, AGBL3, PDLIM5, U2SURP, HLF, SIRAL1, GAS2, PREX2, MYO6, SRGAP3, ADAMTS9, FKBP3, CSNK1E, HECTD1, ZBTB16,
STARD3NL, EIF2B5, STAT1, PCYT1A, RNF19A, SMCO3, AKNA, MRPL37, CAMK2D, HDDC3, LRRC49, ITGAE, SERTAD2, PTGER2, CEP350, INTS7, CYGB, NUDT3, FAM107B, LIMS1, TMEM141, TRIB1, RBM26, PLB1, SIRT1,
EDEM3, C1QTNF1, TRDMT1, SHROOM3, LRTOMT, MTERF3, TRDN, IREB2, BAZ2B, WNK4, COX17, KCTD3, SMC4, BCL7A, HNRNPH1, KRAS, GHRHR, TAAR1, ERAP1, PPT2, CHEK2, SDHAF3, LIPG, POFUT3, GATAD1,
CCNE1, NUF2, LYST, VPS37D, TPST1, MDM2, EIF2AK2, FBXL14, RUFY1, TAPT1, METAP2, ROCK2, PXK, FZD5, H3C4, IRF2, UFL1, KLF6, ADAMTS16, OSBPL8, SELENOF, JHY, SLC36A2, COMMD3, H2AC7,
AGAP3, TCEANC2, DUSP19, CLIC6, MTHFD1, FLT1, ATF7, PHF19, F2RL1, NACA, CEBPD, LIMA1, TPM3, BTBD8, CCDC106, MIA2, RTN4, TCEA1, MPZL3, MRS2, CCSER1, CDC27, RSBN1, SLC36A4, ZNF609,
AP3S2, GOLGB1, SLC3A1, TFDP2, CPOX, USP46, SOWAHB, MPRIP, TIFA, CEP126, RHOBTB1, UGT2B7, ABCG1, SREK1, ENO1, NR3C2, SCMH1, RBM39, RNF139, RFX3, SVIL, SCGB1C1, TPM1, PCSK6, CHPT1,
SPATA13, FBXL17, USP49, KNL1, CNBP, HDAC7, DDX41, TES, CFAP43, NT5M, FAM13B, PSCA, SLCO3A1, MGAT1, PCMTD1, SS18, RPL17, SLC12A2, PPP3R1, PPP6R3, RUNDC3B, SLC19A2, CCDC90B, CHMP4C, KLK13,
SNAPC4, DIPK2B, ACAA2, ASPRV1, PLPPR1, MCCC1, CAPN13, PTPN3, SENP6, HSF1, SBDS, PNRC1, KBTBD3, NCOA7, PTTG1IP, FGFR1OP2, ANXA10, RP1, TEDC1, ERLIN1, EFNA5, PTBP3, PAFAH1B2, STAT6, PALM,
QRICH1, WFDC2, RPS18, SLC37A3, PELI2, RB1CC1, TMEM68, CDC5L, LTA4H, ZNF750, SKIL, ESAM, SET, GNAI2, GPCPD1, SLC26A7, PHEX, RDX, MAN1A1, CLDN4, PDE7A, CLIC1, NEK2, SLC35F3, TRAPPC11,
DBNL, ST8SIA1, MIER1, ARHGEF10L, SACM1L, NFE2L1, SLC25A13, RNF32, EYA1, SNX5, SLC12A1, RAB36, SFMBT1, RPE65, RASAL2, ZNF282, UTP25, RRP12, ZSWIM5, CTDSPL, KCND3, HIGD2B, GSG1, TMEM131, RBMS1,
BRINP1, SUPT5H, ZNF250, MECOM, CA8, ODR4, BUB1, MSI2, KIF16B, QTGAL, ATP6V0B, NDUFS6, BBS9, DTX3L, GPBP1, TMEM50B, FHOD3, HACL1, NAP1L4, TMIGD1, ACVR1B, H2AC14, MTR, EN2, HOXA9,
ZNF706, PTPN12, SLC10A5, RP1L1, TMTC3, MRE11, OSBPL3, FLCN, CDC42SE2, INSM2, NR4A1, TMEM160, TM2D1, SLC25A36, CFLAR, MRPL1, SNRK, TMEM135, FRMD6, SOSTDC1, EML1, DGAT1, FFAR2, USP5, AMD1,
SLC9B2, MSL1, RACK1, RPS6KA2, AHCYL2, TLE4, HPD, SYBU, CDKL1, ZNF141, ETV5, SPTBN2, ADARB2, PDSS2, PPFIA3, SPTSSB, RFX5, SLC38A2, EIF5, ZNF425, RGS7, BBS10, ZNF195, SLC38A11, TMEM100,
YAE1, SLC7A2, EIF2AK1, DUSP11, SGPL1, INTS6, THSD7A, NADK2, SPATS2L, RAB30, CCN3, JUN, RAB3GAP2, CCDC183, TPK1, ROCK1, DRC10, IER5L, COQ8A, NUB1, LCE1E, SH2D4A, CD63, FOXN3, HEY1,
SNRPE, CLNK, C2CD5, SPIC, ANG, ISX, PARP11, NEMF, TAF10, CAMK2B, PWP1, NUDCD2, SEL1L2, UBE3C, OSR2, NAALADL2, SLC2A13, DHCR24, GARNL3, SALL4, NOL4L, BIRC5, ODC1, H4C2, SPIN4,
DBF4, GCDH, TRAPPC10, ARL3, MND1, ZFAND6, CBX8, CYTH2, TMPRSS3, SASS6, IARS2, DUSP6, PATZ1, ZNF613, INCENP, MB, ARID4B, ARGLU1, SAMTOR, IFT43, DYNLRB1, CHPF2, PPP2R5E, CAMSAP1, MKS1,
RRS1, DPYD, LHFPL3, TYW3, EPB41L1, CHIC2, CTNND1, BATF3, BCAP29, TBCB, PDZRN3, SLC25A38, SCARB2, RAD17, CCN1, CLDN12, NCOA6, USP25, ASB9, GARS1, AGPAT3, ADTRP, PDK1, ZIM2, ITPKC,
USPL1, RNF214, PLEC, EPN3, RUFY3, COPE, ZNF197, BIRC3, VPS26C, CHI3L1, DCAF16, BCAS3, SRSF2, MPDZ, PPM1A, GLCCI1, BOK, FRAT2, EPN1, HOXC9, TFF1, CD302, DPY19L3, ICE1, NR2F2,
ARID1B, FEM1C, KCNIP4, HHAT, PSIP1, BCHE, SELENBP1, SEPTIN9, B3GALT5, NEDD1, ABCB7, ARIH1, BHLHE40, RHOT1, AHCY, ZNF451, CEP135, ZDHHC5, QDPR, UGT2A1, PER2, TRIO, N4BP2, CD164, WDPCP,
GLI3, SEC22A, NEMP1, GORASP2, MAST2, ATP23, NIPSNAP3B, ZHX3, CFL1, XAB2, LIN54, PTK2, ADGB, WDR11, DDX5, LIN28B, WTAP, ANO8, MAPK6, VPS13B, ERG28, POLG, TRRAP, EXOSC2, MSH2,
SLC16A14, ARIH2, ABCF2, MAT1A, RRBP1, FNDC3A, TSEN34, KCNMB2, JUND, SLC43A1, MINDY1, FGL2, ARL14EP, HERC3, ETV4, XKR9, LMCD1, MAN1B1, PCMTD2, CDK14, NIPAL2, ZBTB5, CYB5A, MOB4, HNRNPF,
KLRK1, MYL6, CNOT2, CDK8, SMIM30, PEX2, SPATA7, STX11, ILF2, KDM4C, R3HDM2, RFC2, GEN1, CNKSR2, POMT2, ZFYVE21, PTHLH, RUVBL2, STRIP1, GFRA3, SPOCK3, GREM1, MPP4, MRPS9, ACMSD,
DMRTA1, ANKRD40, STRN, REEP4, H2BC21, AMIGO2, SDAD1, ZNF587, DENND5B, EPHB6, PLEKHH2, OR4S1, NMT2, ART4, VCPKMT, MAGI1, CCDC82, ADI1, UGT2B28, ZNF827, TRMT2A, H2AX, TMEM184C, CGN, PTGR1,
ARHGAP24, FAM174B, FABP5, DDX10, FRMPD2, SLC5A3, SLU7, TLR3, USP38, CASTOR1, ACSS1, ZCCHC8, GNAT3, ITFG2, TACC1, KCNH8, NFATC2, ABCA5, GTPBP10, LGALS3, HEXB, MMS22L, LIPE, TXNDC2, TANK,
MAPK13, FRS2, ST6GAL2, BTG2, SRRM1, C1QTNF9, SIRT2, KDM3A, BCL2L13, ACSS3, SPATS2, ZNF529, ZNF814, TXNIP, MRPL30, DDX52, DPAGT1, AGPAT1, CYCS, FSIP1, SRSF7, DDR1, ECPAS, SLC13A2, AHNAK,
KCNIP1, WNK1, GPR85, MYO10, LNX1, UAP1, LSG1, TRAPPC6B, MBNL2, SYNPO2, STX19, ICOS, RPL7L1, SMAD9, DZANK1, G3BP1, DENND11, INTS2, ZSCAN18, SRPK2, CFAP126, ZNF566, PRLR, STON2, LARP7,
IFRD1, GIMAP1, CLDN8, SLC12A9, WBP4, GABARAPL1, MTIF3, NXPH2, RPL24, NWD1, MATN2, SAMD13, RCBTB2, KIFBP, FLNB, CCL2, GUCA2A, UGCG, DDI2, C1S, SATB1, SI, LURAP1L, MRPL21, BTG1,
SRSF6, PRRT3, AEN, ITSN1, RCAN3, ADK, PRR5, GNAQ, PKP1, RBPJ, SSBP3, RGS3, GRAMD2B, INTS4, GNAI1, KRT2, ZNF25, MSL2, FKBP14, BAG2, ZNF614, EID1, TRIM41, CD46, ZNF92,
FUT8, TDP1, CBR3, FLVCR1, PERP, SLC9B1, MYT1, CREB3L4, UBE2D3, MAFF, HDHD2, CENPC, HELLS, PTPN4, PUM1, MTBP, CAND1, ARCN1, BICD1, IL24, MYADM, ATP11B, RAB7A, GJA3, MAD2L1,
WASF2, PARP16, ZNF703, ARHGAP12, CAMSAP2, RNASEH2B, AGTRAP, DBF4B, ATAD5, SHB, IRF2BPL, TP53RK, OC90, EVPL, BMPR1A, PTPA, MOGAT2, PNRC2, GAS2L3, ANGPT1, AMOTL1, FBXO43, PNISR, GABPA, LNPEP,
THBS1, SLC37A1, MAGOHB, NAP1L1, PGRMC2, IFT52, RBM23, CRACR2A, NEK7, STX2, RPA2, CCNL1, SWAP70, TRIQK, MCTP1, SHPRH, P2RX7, NEO1, APLF, PLIN1, NUDT19, CISD2, PPHLN1, OTULIN, LRRC31,
GSTO2, SMC3, BCLAF1, ZDHHC9, ZNF329, HRH1, ANAPC7, STEAP4, CFAP58, ACY3, EPS15, OR51E1, CACNA1D, UTP18, COXFA4L2, CCND3, SLC36A1, ZNF324B, TMEM106B, FAM111A, CENPU, GALNT1, SNRPA1, TTR, PON1,
ZNF621, ZDHHC17, CCPG1, SCYL3, CERKL, RGL2, TRIM44, UCHL5, MEIS1, PPP1R13L, POLDIP3, VWA3B, FGD5, GRAMD1C, TTC21B, TSPAN1, MTERF1, LEMD2, UBALD1, DAB2, MRPS33, PRDM1, CLOCK, BCL10, FANCI,
MRPS30, YWHAG, ST3GAL6, NEURL1B, PRDX1, DECR1, PHF1, GOLIM4, AKT3, TXNL1, SNX13, MUSK, CLUL1, GULP1, RPS6KA5, GASK1B, SULT2B1, RRP15, AKR1C3, KLC2, GUCY1B1, GTPBP1, LENG1, CD47, COBLL1,
CAAP1, ATP6V1G1, NVL, NKIRAS1, LRP6, MANBAL, TBC1D23, DHX8, APOF, CDC37L1, QSER1, UBE2G2, RPH3AL, MESP1, BARD1, CHMP4B, CLCN3, SASH1, FBXO32, SYNE2, KANK1, MAST4, ULK1, ELOVL7, ZNF143,
KLLN, SHLD2, CD109, UFSP2, ASPM, MCU, ACSL3, PRDX6, YBX3, ING2, H2BC6, LRATD2, SECTM1, NKX2-2, HOXA3, CLPX, ASB13, KCNJ16, CFAP300, ESRP1, NOS2, ITGA6, SEMA4B, RAB17, GTF2B,
ZNF550, OS9, TNC, HJURP, ORC1, FOXD3, ARID4A, NFU1, HERPUD1, SCAF4, TESK2, SMOX, CNOT12, ZCCHC10, ZNF165, CEP192, RACGAP1, PHYH, GOLPH3, TRIM46, MID1, SLC25A12, IMMP2L, NEIL3, DNAJC19,
KMT5C, ANKUB1, RAB2A, PTGER4, JADE1, KCNJ15, NUP133, ST6GALNAC1, NUDT2, ZNF585B, HDGFL1, WDR19, AKAP8L, TSPAN12, SNRPB, SRPK1, ZNF585A, LGALS8, PRXL2A, ZBED11, LBR, SIK3, BCAR3, CMSS1, TOMM34,
LACTB, PRR15L, SEMA6D, OR5M11, TOLLIP, AAK1, MON1A, ADRB1, SNTB1, HOXC8, EPHA6, HPN, ZC3H4, ZFAT, PPIL1, MAPK9, AATF, SMARCA2, CTTNBP2NL, RASSF5, KDR, ARSB, PPP2R5A, PIP5K1A, TMEM263,
MTLN, H2AC12, ASIC1, ARFGEF3, SLC26A2, PJA2, KDM5B, PLPP5, VPS13A, USP42, ELAVL2, ZBTB2, UBE2J1, PLK3, HIPK1, PPP1R12A, MANBA, PLEKHF1, PUM3, RALBP1, TMA16, TSLIG3A, FMC1, GCOM1, SLC9A8,
HOXA10, PHAX, YIPF3, SLC35F2, HMG20A, EME1, ECHDC1, BCL11A, CTPS1, TIGD1, STAU1, RAB4A, AKR1D1, PHLPP1, SNX25, CHN2, ARL6IP5, BIN1, SKAP2, ZNF638, PNPLA7, VWA2, PKP4, TMPO, SCAMP5,
ATP8B4, DIS3L, GUCY1A1, ITGB5, AKAP9, GRK3
